Ss18 (SS18, subunit of BAF chromatin remodeling complex)
Mus musculus, ChIP-Atlas target genes

Method: ChIP-seq peaks within 1 kb of the transcription start site, averaged over public experiments; at most 1,000 genes are listed

Genes ranked by mean peak score (1000):
Gtf3c6, Eapp, Poldip3, Rdm1, Tti2, Alyref2, Gpx8, Itgb7, Slc17a8, Tex14, Camp, Sun1, Ubd, Sspn, Atg10, Angpt1, Adamtsl4, Fcrlb, Crebzf, Grcc10, Asmt, Ifi204, Dhrs9, 2010003K11Rik, Slc45a4,
H2aj, Tnfaip6, Frat2, Dynlt1b, Nek6, Dclk1, Gbp2, Glt8d2, Eps8, Lims1, Rtn4, Tbce, Aox1, Apon, Gm4861, Pate1, Ubb, Dph5, S100a3, Hexim1, Stk40, Ap4e1, Lsp1, Slc25a24, Gucy2g,
Krt80, Tlr7, Creb5, Omd, Rnase10, Baalc, Slc38a7, Fam50b, Ankmy1, Art3, Rin1, Dazap2, Bltp2, Osmr, Mobp, Galntl5, Ifi211, Il1r1, Pde2a, Ppp2ca, Cast, Cacul1, Prg4, Siral2, Fam107b,
Vim, Enthd1, Slc44a3, Arhgap24, Rchy1, Oxsm, Clcf1, Cflar, Zfp697, Ets1, Mcc, Ip6k2, Sorbs1, Ltbp1, Olr1, Micall1, Hdac7, Emp1, Emp3, Postn, Sh3bp4, Tank, Rassf8, Trib1, Dynlt1f,
Dynlt1c, Echdc3, Jmjd1c, Tle6, Ugt1a6b, Il6, Cdk14, Rnf125, Mrln, Krtap9-21, Ifitm2, Fbxo15, Dpy19l4, Klhl33, Calhm5, Eif4e, Ddah2, Cetn4, Bbs12, H1f8, Cyld, Or10aa1, Gm14137, Coa3, Slc25a45,
Ankrd1, Snx10, Acsl1, Coq8b, Mbd2, Arhgap18, Sfi1, Dpp9, Smarca2, Cutc, Cox15, Tmem53, Armh1, Nacc2, Sh3glb1, Lgals3, Cybrd1, 1700008O03Rik, S100a10, Vegfd, Ccdc50, Mgst2, Mrfap1, Mpp4, Smim3,
Pparg, Acoxl, Zfp91, Retn, Lpxn, 2300009A05Rik, Ticam1, Cbx5, Sprr1a, Zfp775, Ugt1a6a, Fblim1, Noct, Cdh17, Oasl1, 1110002E22Rik, Pkig, Cnksr3, Iqcn, Rpe, Dnajc5b, Cdk4, Aebp1, Ifi203, Atosa,
Gsto1, Got2, Apol7a, H4c14, Mmp19, Mindy2, Map3k7cl, Klra2, Cp, Pvr, Tpm2, Or1o4, Cpb1, Atf1, Mndal, Celf2, Nr1d1, Gjb4, Fstl1, Sfr1, Gtf2a1, Gramd1b, Adcy7, Asap1, Nrbf2,
Ly6a, Mib2, Cer1, Ifit1bl1, Lmna, Ndrg1, Ypel5, Cnot12, Lox, Rcan1, Hexim2, Il13ra2, Cd38, Cdt1, Ston1, Casp12, Abraxas1, Pcnx4, Slc10a6, Rhobtb3, Gcnt2, Hp, Ccn2, Rhoq, Lrtm1,
Clcn3, Zkscan6, Stac3, Mknk2, Bach1, Hal, Il33, Il6ra, Spag9, Akap7, Abcg2, St3gal2, Sfxn3, Lrrn4cl, Spp1, Lamc1, Sestd1, Slc9a9, Xdh, Mgst1, Galnt11, Ccn3, Gpx1, Orm1, Ablim1,
Acvr1, Galnt9, Medag, Lrrc10b, Vcf2, Upp1, Snf8, Mme, Stk38, Tnnt3, Adcy10, Runx2, Vdr, Ulbp1, Habp2, Mageb3, Ctdspl2, Fundc2, BC049762, S100a4, Sytl2, Mia2, Dynlt2a2, Dynlt2a3, D16Ertd472e,
Pdzd9, Tpbg, Hoxa5, Ank3, Hsd11b1, Emilin1, Rmc1, Mllt6, Mideas, Plec, Lmbrd1, Abtb3, Micu3, Ctps1, Atrnl1, Crem, Mtf2, Drc8, Fap, Arl6ip5, Cds2, Ncald, Pafah2, Rbks, Babam2,
Arhgef2, Ubald2, Plekha5, Tmcc3, Dera, Sgk1, Nckap5, Itih2, Rrp9, Parp3, Trpm3, Mcpt8, Napepld, Fam111a, Slc25a25, Osbpl9, Pmp22, Oacyl, Ttc39a, Sertad2, Extl3, Spred1, Sh3kbp1, Plin4, Spen,
Gsta13, Itprip, Nmnat2, H2bc18, Akr1c14, Lgalsl, Laptm4a, Gas2, Cald1, Ugdh, Stmn1, Prss22, Ugt1a7c, Ptgfr, Pdss1, Arl14ep, Mocs1, Cd151, Dnmt3l, Gpat3, Ssc5d, Gbp6, Vgll4, P3h2, Zswim4,
Elmod2, Tbk1, Ppp1r15b, Tnfsf18, Sfxn5, Hjurp, A730008H23Rik, Lrrc17, Fpgt, Sars1, Plac1, Slc35e4, Akr1b8, Pgk1, Tbkbp1, Dapk3, Kmt2d, Apol9a, Ap2a2, Bltp3b, Tcte3, Gpr149, Dhx32, Pip5kl1, Msl3,
Zyg11a, Cd320, Lpp, Ggta1, Aig1, Podnl1, Krtap4-25, Ccdc9b, Tspan4, Rbms2, Enpp3, Tjp2, Fitm2, S1pr1, Adgrg1, Tcf3, Spty2d1, Abhd1, Atp5mg, Fubp3, Clec2d, Psat1, Tut1, Gnb4, Stx11,
Snx7, Smim14, Stam, Lipt1, Dennd1b, Acta2, Tbcel, Sacs, Abcb8, Cma2, Hnrnph1, Serpinb8, Tspan9, AU018091, Csnk1g3, Med23, Tob2, Ogn, Atad2, Srxn1, Myo10, Cd302, Ccdc38, Rif1, Stag1,
Rbm14, Gm21992, Fam180a, Ppp2r5b, Iah1, Col12a1, Fbf1, Clec3b, Chek1, Snapc2, St3gal4, Il18rap, Zdbf2, Nt5dc3, Mapk14, Cpt2, Brd2, Slc25a21, Jun, Fcgr4, Ddx20, Zfp52, Clec2g, Arl2, H3c13,
Gm6650, Zfp64, Ifit3b, Trim69, Ifitm7, Bmerb1, Akap19, Lgals2, Rbm39, Vmn2r12, Or10d3, Uckl1, S100a8, Krr1, Erdr1x, Pdgfrb, Col8a1, Dusp6, Dhrs7, Rufy1, Diaph3, Ccdc170, Mrps31, Trim16, Wars2,
Khdrbs1, Nfix, Dab2ip, Dnmt1, Slc25a1, Hspa4l, Tet3, Serpine1, Igf1, Ifi205, Zfp948, Faf1, Zkscan5, Ttc7b, Zmynd8, Xpo7, Prrc1, Nudt1, Cenpu, Dhx16, Cpsf4l, Rasgrp3, Pla1a, Lgals1, Dab2,
Chac1, Atn1, Krtap1-5, Ptchd4, Ctps2, Psme1, Ptp4a1, Rasa3, Rras, Helt, Slc7a11, Mrpl11, Gjc1, Synj2, Txnip, Sertad4, Fas, Ndufs7, Nme1, Ints10, Stat3, Gabarapl2, Pde4b, Krt8, H1f4,
Apol9b, Lipt2, Mast2, Serpina3g, Serpina3f, Nuf2, Fut10, Zswim2, Tlr4, Erap1, C1rl, Bmf, Epb41l1, Flot1, Ccn1, Mc2r, H4c3, Exosc4, Tomm20, Uap1, C1ra, Tnfaip3, Rbm25, Lmod1, Coro6,
Svep1, Plekhh3, Clcn4, Ascc3, Csf1, Vmn1r87, Traf3ip2, Slc35f5, Adcy6, Mthfsl, Mta2, Smpdl3b, Knl1, Mrm2, Eef2, Fabp3, Myo1h, Lpin3, Anapc5, Ermardl2, Fibin, Sufu, H3c15, H3c14, Sbno2,
Slc7a2, Aptx, Seh1l, Ptx3, Vnn3, Cela1, Fdx1, Efemp2, Dhx8, Chst1, Fbxo6, Krt13, Dmp1, Rab3gap2, Atp8b3, Ercc1, Ifi44l, Tmem87b, Pdk2, Gid8, Dido1, Gsta1, Ermardl1, Hrh1, Ubtf,
Ist1, Lcn2, Rnf13, Zfp1, Ndufa6, Prcp, Lgals8, Blcap, Zfp629, Fcor, Ark2n, Wdr36, Ermard, Cntd1, Cavin4, Samd9l, Kctd16, Pipox, Dnmbp, Kng1, Pdap1, Bud31, Tpcn2, Ca13, Neil1,
Mapkbp1, Kirrel1, Cfh, Igfbp6, Rab21, Sgms1, Ppp1r3e, Plscr2, Urgcp, Trub2, Tnc, Pex5, Frmd4a, Osbpl1a, Zbtb21, Slc39a13, Cops4, Zfp568, Ctnnal1, Ndufaf1, Palld, Plat, Dennd6b, Cd47, Cxcl10,
Ywhag, Nab2, Pepf, Mrpl34, Akr1b1, Mrpl21, Ighmbp2, Slc39a3, C1s1, Slc15a1, Rab8b, Fbxo11, Chd9, Orm2, Cplx2, Scyl3, Orai2, Kng2, Osgin1, Arhgap11a, Polr2a, Bbs5, Tcim, Nupr1, Ddit3,
Vcam1, Utp3, Pcolce, Otud4, Aebp2, Nr2f6, Eif4e1b, Cltc, Slc6a16, Rad18, Fam110a, Tomm40, Daam1, Ccng2, Tacc1, Bag6, Mcpt9, Slc29a1, Dpep1, Chst2, Srebf2, Selenos, Dlg4, Prnp, Prn,
Mvd, Col6a2, Smim15, Kctd9, Cdca2, Dpp3, Shcbp1, Or5m3b, Fam227b, Dtwd1, Tdrd7, Radil, Pip4p2, Slc26a4, Snrnp200, 1810024B03Rik, Sars2, Mrps12, Eif1ax, Acot7, Cep112, Vps28, Smad6, Slc19a2, Gbp11,
Gabpb2, Abhd11, Pde1a, Mutyh, Fbln5, Vegfc, Septin9, Tnks2, Gns, Ahnak2, Abhd8, Fam98b, Cdk15, Cthrc1, Cnpy1, Dynlt4, Btbd19, Rps26, Ppcdc, Elovl6, Vps51, Sirt6, Ankrd24, Pdcd6ip, Denr,
Emx2, H4f16, Spata6l, Ralgds, Pcmt1, Lats1, Per2, Nyap1, Med24, Thsd7a, Ints1, Zfp384, Aff1, Serpinb6b, Bcdin3d, Plin3, Rpl13a, Tfpi, Elmo2, Edn1, Cblb, Slc25a51, Gem, Acat3, Trex1,
Pex3, Mt2, Adat2, Tmem216, Pak3, Timp1, Polg, Ndufa12, H1f2, Zfp365, Nup93, Depdc5, Prss23, Phactr1, Txnrd1, Taf5, Irf9, Rbpj, Fam107a, H2ac19, H2ac18, Agbl5, Ibtk, Hnrnpa3, Stk11ip,
Znrf3, Steap3, Fyco1, Ctnnd1, Fabp4, Yipf2, Timm29, Spata13, Tnfrsf12a, Nfkbia, Bms1, Prrg2, Nosip, Map3k2, H2bc12, H2ac12, Tnfrsf1a, Nsfl1c, Lrrc59, Slc39a12, Cd300lb, Ppp1r2, Nus1, Kdm3a, A630023A22Rik,
Themis3, Or10k2, Olfml3, Nudt8, Scd2, Ruvbl2, Gys1, Tef, Spred2, Kxd1, Snrpd3, Gucd1, Fbxl3, Oxr1, Crtc3, Thbs1, Lrriq4, Lrrc34, Epha1, Ndufv1, Idh1, H2bc6, Synpo, Proser3, Hspb6,
Smim10l1, Plaur, Oga, Rbm41, Gorasp2, Galk2, Cops2, Tmem242, Caprin2, Ptprn, Milr1, Dnajb4, Akr1c20, Zfp113, Stmp1, Arhgef10l, Ap1g1, Zscan10, Igsf23, Rbfox2, Zfp945, Zfp655, Sf3b2, Mical1, Acp2,
L3mbtl3, Sumf1, Ankrd40, Psmd5, Aaas, Pld1, Cdh10, Vta1, Srek1, Hmgcs1, Uqcc1, Polr3f, Gbp3, Dzank1, Tnrc6b, Rpl21, Glt28d2, Myadm, Lta4h, Gm14393, Sipa1l1, Scaf1, Mbnl1, Cstf2t, Casp4,
Tmed1, Fer1l5, Abca9, H4c4, 4930583I09Rik, H2bc4, H2ac6, Ppm1f, Mlf2, Il1rl1, Tacc2, Lmo7, H3c6, Fbxo4, Col7a1, Atf3, Nabp2, Mt1, Pelo, Fem1b, Pcnx3, Map3k11, Cntrl, Mrtfa, Rpl29,
Fmn1, Ahnak, Terf1, Cep120, Fcer1g, Trappc9, Surf6, Slc26a6, Esr1, Ephb3, Epc1, Gpr15lg, Lrp8, Nmnat3, Naa25, Itgb1, Iqgap3, Scd4, Polr2e, Hif1an, Ap5s1, Cdk17, Psmd3, Tada3, Fam171a1,
Arpc4, Usp9x, Klhl24, Irf2, Gm536, Tnks, Tlcd3b, Zwint, Plin2, Dbt, Cldn4, Arid1a, Smtn, Stat6, Slc3a2, Dhps, Adamts14, Smc3, Prkag3, Lsg1, Xylt1, St7, Myh9, Clu, C2cd2l,
Pbld2, P2rx5, Hnrnph3, Prkag2, Lrif1, Isg20, Fam20b, H2az1, H4c18, Dhodh, Strn3, Zfp623, Ucp2, Pacsin2, Siglecg, Tex261, Atg101, Adamts12, Piwil4, Gsta4, Dcaf12, Polr1has, Polr1h, Mpc1, Vps26a
